Severe Sepsis
Homo sapiens, DisGeNET, all sources

UMLS: C1719672
Class: Disease or Syndrome

Score 0.3 or more (24):
- IL10 (interleukin 10)
- PROC (protein C, inactivator of coagulation factors Va and VIIIa)
- TNF (tumor necrosis factor)
- TLR4 (toll like receptor 4)
- LTA (lymphotoxin alpha)
- HMGB1 (high mobility group box 1)
- ANGPT1 (angiopoietin 1)
- CASP3 (caspase 3)
- LBP (lipopolysaccharide binding protein)
- NOS3 (nitric oxide synthase 3)
- TGFB1 (transforming growth factor beta 1)
- ADM (adrenomedullin)
- ADORA2A (adenosine A2a receptor)
- ADORA2B (adenosine A2b receptor)
- CSF3 (colony stimulating factor 3)
- IFNA2 (interferon alpha 2)
- IFNG (interferon gamma)
- CXCR2 (C-X-C motif chemokine receptor 2)
- MIF (macrophage migration inhibitory factor)
- MMP9 (matrix metallopeptidase 9)
- NOS2 (nitric oxide synthase 2)
- MAPK1 (mitogen-activated protein kinase 1)
- MAPK3 (mitogen-activated protein kinase 3)
- TGFBI (transforming growth factor beta induced)

Score 0.1 to 0.3 (1):
IL6

Score below 0.1, mostly text-mined (156):
ALB, CD14, CXCL8, BTBD8, SEPTIN1, SERPINE1, XRN1, CRP, IL1RN, ANGPT2, BCL2, F5, HMOX1, LCN2, MBL2, PROCR, TREM1, AQP5, ACE, F2R, F3, CXCL2, HSPA1A, HSPA1B, IL1B,
IL15, NFE2L2, PTX3, TIMP1, TLR2, TNFRSF1B, VEGFA, WNT5A, IL17D, RETN, ABO, ADAM10, AMBP, ANPEP, APOE, ARSL, AZU1, CFB, BID, BPI, C3AR1, VPS51, CAMP, CASP1, CASP4,
CASP5, CD27, CD28, CD86, CD40, CD69, CDH5, CENPC, CHRNA7, ACKR2, CTSG, DDT, DEFA1, DEFA3, DEFB1, DEFB4A, S1PR3, EGF, EPO, F2, FCGR1A, FGF2, FGF13, GABPA, GAS6,
GTS, HIF1A, HLA-DRA, HLA-G, HOXD13, HSPA1L, HSPA2, HSPA4, HSPA5, IFNB1, IGF1, IL1A, IL7, TNFRSF9, IL17A, IL18, IRAK1, KNG1, SH2D1A, MMP10, MYD88, MYLK, NDUFA2, NDUFS3, NFKB1,
GNE, P2RX7, PC, PDCD1, PER1, PLG, PON1, RTN1, SCN10A, CCL2, CCL11, SDC1, TAC1, TFPI, THBD, TLR1, TM7SF2, TMSB4X, TNFRSF1A, TNNI3, TRAF6, TNFRSF4, TXN, UCP2, VWF,
LAT2, SCG2, SPHK1, ZFYVE9, PPP6R2, BCL2L11, LILRB2, HPSE, ARID5A, ADAMTS13, IRAK3, SIRT1, NOX1, IL23A, EGLN1, PPP6R3, APOM, MYDGF, RTN4, HAMP, SPECC1, IL27, COPD, IRGM, MIR146A,
MIR191, MIR223, MIR193B, MIR499A, DEFB4B, LINC02605
